aortic valve disease 2
Xenopus tropicalis, Alliance of Genome Resources disease annotations

A bicuspid aortic valve disease that has material basis in heterozygous mutation in the SMAD6 gene on chromosome 15q22.

Identifier: DOID:0080334
Synonyms: AOVD2; bicommissural aortic valve
Parent terms: is a autosomal dominant disease; is a bicuspid aortic valve disease
Evidence codes: IEA electronic annotation

Associated genes (5):
- mmp2 (matrix metallopeptidase 2): marker via orthology, IEA based on MMP2 (Hsa)
- smad6 (SMAD family member 6): implicated via orthology, IEA based on SMAD6 (Hsa)
- lmna (lamin A/C): marker via orthology, IEA based on LMNA (Hsa)
- nkx2-5 (NK2 homeobox 5): implicated via orthology, IEA based on NKX2-5 (Hsa)
- fto (FTO alpha-ketoglutarate dependent dioxygenase): implicated via orthology, IEA based on FTO (Hsa)
